Organism: Homo sapiens
Source: Enrichr library Jensen TISSUES
Set type: genes or proteins expressed in a tissue or cell type
Resource: http://tissues.jensenlab.org/

Genes (11):
BIRC8 BNIP1 CEBPG H3C14 HACE1 HSA-MIR-197-3P MYO18A RPRM STK17A UTP11 ZNF443

Gene set: sknep1
